cfa-miR-8813
Canis lupus familiaris, miRDB v6.0

Method: targets predicted by MirTarget, scored from 50 to 100; a score above 80 is most likely real

Predicted targets, score 80 to 90 (20):
ADAMTS6 ANKIB1 ASB10 ATP2C1 C9H17orf75 CAGE1 DNAJC8 GBP5 HNRNPUL2 MAGT1 MTF2 NUDCD1 PABPC5 POLH POMP PROCA1 RBP7 RNGTT SYNCRIP USP32

Predicted targets, score 90 to 100 (8):
ACOD1, ANKHD1, COX7A1, GOLGA7, GOPC, HOXA5, XPO1, ZZEF1

Transcript models since retired from RefSeq, score 80 or more (63):
XM_846400, XM_014121630, XM_005617247, XM_005628024, XM_014108722, XM_014122351, XM_005621915, XM_005621914, XM_014121636, XM_856735, XM_014121634, XM_005632213, XM_005618278, XM_005628657, XM_003434082, XM_005640993, XM_014121637, XM_014118936, XM_014121625, XM_014108724, XM_014121627, XM_005634415, XM_535319, XM_005628505, XM_014121631,
XM_533013, XM_014121628, XM_014106550, XM_005626139, XM_014116786, XM_014121635, XM_014106328, XM_532580, XM_014121639, XM_005617441, XM_005632215, XM_014112158, XM_005628842, XM_014121624, XM_005640994, XM_005627769, XM_014108721, XM_014121629, XM_014121632, XM_003639713, XM_005634418, XM_005629393, XM_536512, XM_014113785, XM_014110839,
XM_005628839, XM_005634417, XM_014119231, XM_005622209, XM_014113924, XM_014121640, XM_005628506, XM_014121638, XM_014106750, XM_844926, XM_005628841, XM_005630146, XM_014121633
